GO term: synaptic vesicle maturation
Species: Macaca mulatta
Database: Gene Ontology annotations
Description: Steps required to form an initiated synaptic vesicle into a fully formed and transmissible synaptic vesicle.
Identifier: GO:0016188
Parent terms: is a vesicle organization; is a developmental maturation
Child terms with annotated genes: synaptic vesicle lumen acidification (13)
Aspect: biological process
Evidence codes: IBA biological aspect of ancestor

Genes annotated directly (3):
- ZDHHC15 (zinc finger DHHC-type palmitoyltransferase 15): involved in, IBA
- ZDHHC2 (zinc finger DHHC-type palmitoyltransferase 2): involved in, IBA
- ZDHHC20 (zinc finger DHHC-type palmitoyltransferase 20): involved in, IBA

Further genes annotated to more specific terms (13):
ATP6AP1 ATP6AP2 ATP6V0A1 ATP6V0A4 ATP6V0D1 ATP6V1B1 ATP6V1B2 ATP6V1C1 ATP6V1D ATP6V1G1 ATP6V1G2 ATP6V1G3 ATP6V1H
